BIOCARTA_DNAFRAGMENT_PATHWAY
Homo sapiens, MSigDB 2026.2.Hs, BioCarta pathways

Apoptotic DNA fragmentation and tissue homeostasis. Apoptotic cell death can be triggered by many different cellular stimuli, resulting in activation of apoptotic signaling pathways including caspases and mitochondria. A cellular response that is characteristic of apoptosis is fragmentation of the nuclear genome to create a nucleosomal ladder. This activity is conducted by multiple nucleases activated by apoptotic signaling pathways. One nuclease involved in apoptosis is DNA fragmentation factor (DFF), a caspase-activated DNAse (CAD). DFF/CAD is activated through cleavage of its associated inhibitor ICAD by caspases proteases during apoptosis. DFF/CAD interacts with chromatin components such as topo II and histone H1 to condense chromatin structure and perhaps recruit CAD to chromatin. Another apoptosis activated protease is endonuclease G, EndoG. EndoG is encoded in the nuclear genome but is localized to mitochondria in normal cells. EndoG may play a role in the replication of the mitochondrial genome, as well as in apoptosis. Apoptotic signaling causes the release of EndoG from mitochondria. Mitochondria are involved in apoptotic signaling in other ways as well, through the release of cytochrome c induced by Bid to activate the caspase protease cascade. These pathways are independent since the EndoG pathway still occurs in cells lacking DFF.

Members (10):
CASP3, CASP7, DFFA, DFFB, ENDOG, GZMB, HMGB1, HMGB2, TOP2A, TOP2B
